# plasmacytoid dendritic cell antigen processing and presentation

Organism: Homo sapiens
Source: Gene Ontology annotations
Aspect: biological process
Evidence codes: IDA direct assay

The process in which a plasmacytoid dendritic cell expresses antigen (peptide or lipid) on its cell surface in association with an MHC protein complex.

Genes annotated directly (1):
- CLEC4A (C-type lectin domain family 4 member A): involved in, IDA PMID:18258799; IDA PMID:20530286

Identifier: GO:0002470
Parent terms: is a dendritic cell antigen processing and presentation
